Organism: Homo sapiens
Source: ChEA3 tissue library, cervix
Content: genes co-expressed with the factor in samples of this tissue

Co-expressed genes (300):
IMPDH1P11, RP11-626K17.5, CYP4F34P, RP11-747H12.3, TRAV32, ZNF734P, KRTAP2-2, RP11-35N6.6, RP11-124G5.1, SLC25A15P3, CENPVL1, RP11-141O19.1, RP11-142L4.3, RP11-274B18.3, HMGB1P15, PCMTD1P3, RP11-513D4.1, RP11-219H23.1, AC068538.2, RP11-100E13.3, OR2L2, SMR3A, AC092570.4, AC006499.1, CTB-167G5.3,
UBE2V1P5, OR7E24, RP11-601I15.1, RP11-294C11.10, PGAM1P9, OCM2, SAR1AP3, RP1-49C23.1, SETP16, PDCL3P7, C1QBPP1, ADH5P3, RP11-169L17.5, CXorf66, RSL24D1P8, PGGT1BP1, SNRPEP7, KRTAP4-6, RP11-615J4.4, OR2L1P, MYLKP1, SPANXD, MROH2B, GLYATL1P4, RP11-447E20.1,
RPL7L1P8, ZNF736P10Y, C7orf33, AC073464.4, RPS17P1, RP11-51L5.7, NPM1P28, RP11-693J15.3, GS1-184P14.2, GNG5P3, RP4-576H24.5, MEP1AP4, RP11-707M1.7, RP11-384C12.1, RP11-65B23.3, ELK2BP, RP11-15B17.2, AC079776.4, MSX2P1, RP11-395M19.1, GAPDHP19, TUBA3GP, RP11-453D16.1, CYP4F60P, RP11-153F5.3,
CALM1P2, VDAC1P1, RPS15AP36, OR5K1, OR7E1P, RP11-1217F2.9, RBMX2P5, CBX1P4, RP11-56H16.1, RP11-377D9.1, RP11-529J17.1, CTD-2102P23.1, RP11-344N17.11, SRIP1, PROKR1, OSTF1P1, RP11-417D4.1, RP11-312A15.3, EIF4EP5, FLRT2, PTGES3P3, SLC9B1P2, RP11-108M12.2, PRELID3BP3, PDE4DIPP1,
AC004899.3, RP11-166B2.9, RP11-680G24.7, RP11-958N24.4, UGT2B10, MRPS18CP4, BRD7P6, KHSRPP1, RPL7AP12, RAB4B-EGLN2, HMGB3P8, DCAF13P1, CTD-2290C23.2, IGKV1OR-2, RP11-490D19.8, AC005229.5, RP11-690C23.5, HNRNPH3P1, ZFYVE9P1, CTSLP1, BTF3L4P3, RP11-224P11.1, GPHA2, RP11-754I20.3, OACYLP,
BNIP3P10, AC017080.1, RP11-214N16.2, RP11-1365D11.1, MMP1, RP11-257I8.1, OR11G2, RPS15AP32, PRPF38AP1, RP11-507F16.1, RPS3AP23, KRT35, AC009945.4, DBF4P1, FABP5P10, PHB1P20, HMGA2, THBS1, GEMIN2P2, CCDC70, RP11-163O19.8, ZNF725P, SMCP, PLPPR5, RNF17,
MTHFD2P5, IL38, ARMC10P1, MTCO2P9, KRT37, RP11-1042B17.4, SDHCP1, ESX1, IPMKP1, NKX2-4, DUX4L32, HNRNPDP1, UGT2B29P, RP11-49E18.1, RP11-457K10.2, CNTN1, UBE2V1, RP1-229K20.8, LPAR3, PNLIPRP3, DDX43P1, RP1-172N19.4, MORC1, PA2G4P3, RPL30P3,
RP11-146E23.2, RAB3B, TRIM49, BNIP3P20, NWD2, FARSBP1, RP11-160C18.4, SPINT3, ATP5F1AP7, ACER3, HMGN1P35, SPRR4, RP11-420K14.3, RP11-399N22.3, AC005229.7, TUBB8, RPL12P5, CLDN17, LRAT, HMGB3P6, UBE2D3P1, SLITRK6, NEFHP1, BCRP4, SPATA31A6,
INSYN2B, OR51R1P, RP11-598O8.1, RP11-313J2.1, LCE1A, CLPTM1LP1, CTC-454I21.3, FKBP1AP3, CCBE1, OR7E105P, RP1-196A12.1, C7orf57, LIPM, XIRP2, RP11-382N13.3, ARHGAP42P1, RP11-30P6.1, FST, BTF3P9, RIPPLY2, DYNLL1P1, RP11-295P22.2, FAM217B, AP000619.6, OR1J1,
LA16C-13E4.3, CYCSP1, RESP18, AREG, NKX1-2, XDH, SHISAL2B, BCAS2P3, RP11-665E10.5, RP11-192N10.2, GABRA5, EMB, AC006116.14, HNRNPA3P1, MYH16, RP4-742C19.12, AC008694.3, NXT1P1, AC008268.2, FLRT3, AL022397.1, OR7E10P, HMGB3P17, RRM2P4, RP11-956J14.2,
EEF1A1P27, RP1-278E11.3, SORCS3, AC010967.1, ASB12, SLC25A5P7, ANXA2P3, RP11-567G24.1, INPP4B, PRKCQ, FBXL21P, ARRDC4, MRPL45P1, RPL34P33, RP11-578F21.9, RPL29P22, ARF6, RP11-434J24.2, EPCAM, RP11-76E16.2, NDUFA5P11, LHX6, ZNF732, PRR5-ARHGAP8, CTCFL,
CLRN2, B3GNT5, RPL32P28, HMGA1P1, ARB2BP, STEAP2, LHX1, STEAP1, PCNPP3, SERBP1P1, ITGA6, MRPL30P1, HTR7, RP11-478C6.5, AC087762.1, POPDC1, RP11-339D20.1, CNTNAP3P2, RP11-164C12.1, RASSF6, SRPK2P1, STEAP1B, ARL4C, NETO1, MTND3P2

Transcription factor: ZNF679 (zinc finger protein 679)
